GO term: neutral lipid catabolic process
Species: Saccharomyces cerevisiae S288C
Database: Gene Ontology annotations
Description: The chemical reactions and pathways resulting in the breakdown of neutral lipids, lipids only soluble in solvents of very low polarity.
Identifier: GO:0046461
Synonyms: neutral lipid breakdown; neutral lipid catabolism; neutral lipid degradation
Parent terms: is a neutral lipid metabolic process
Child terms with annotated genes: acylglycerol catabolic process (8)
Aspect: biological process
Evidence codes: IBA biological aspect of ancestor; IMP mutant phenotype

Genes annotated directly (1):
- ATG15 (triglyceride lipase ATG15): involved in, IMP PMID:26061644; IBA

Further genes annotated to more specific terms (8):
YJU3 TGL2 YPR147C TGL4 AYR1 LDH1 LPX1 TGL3
